Acute monoblastic leukemia
Homo sapiens, Enrichr library Rare Diseases AutoRIF Gene Lists

Set type: genes associated with a disease
Resource: https://amp.pharm.mssm.edu/geneshot/

Genes (117):
APC, APOE, BAD, BAX, BCL2, BCR, BOLL, C3, CA2, CASP1, CASP3, CASP8, CBL, CCL2, CCL4, CCR2, CD14, CD163, CD19, CD1A, CD2, CD22, CD24, CD33, CD34,
CD36, CD38, CD4, CD40, CD44, CD5, CD68, CD7, CD79A, CD80, CD83, CD86, CD9, CDK2, CDKN1A, CDKN1B, CDKN2A, CEBPA, CREBBP, CSF3R, CXCR4, CYBB, DNMT3A, EBP, EFS,
ELL, EPO, ERG, FAS, FES, FLT3, FOS, GAN, GPI, HLA-A, HMGB1, HOXA9, HP, HPRT1, ICAM1, IL10, IL3RA, IL6, INS, JAK2, KAT6A, KIT, KLF4, KRAS, LIF,
LYN, MAG, MEIS1, MIP, MLLT10, MLLT3, MPO, MTOR, MYB, MYC, MYH11, NLRP3, NPM1, NRAS, PLAUR, PML, POMC, PTGS2, PTPN11, RARA, RARS1, RELA, REN, RHO, RUNX1,
SP1, SRC, STAT1, STAT3, TAL1, TET2, TF, TG, TLR2, TLR4, TNF, TOP2A, TYR, VDR, VIM, WT1, XIAP
